Organism: Homo sapiens
Source: Harmonizome dataset GeneRIF Biological Term Annotations
Set type: biological term
Association: gene-biological term associations from literature-supported statements describing functions of genes
Measurement: association by literature curation

Genes (27):
- CHGA (chromogranin A)
- CXCL8 (C-X-C motif chemokine ligand 8)
- GDNF (glial cell derived neurotrophic factor)
- TNFRSF1B (TNF receptor superfamily member 1B)
- ADIPOQ (adiponectin, C1Q and collagen domain containing)
- SLC11A1 (solute carrier family 11 member 1)
- IL23R (interleukin 23 receptor)
- HLA-DQB1 (major histocompatibility complex, class II, DQ beta 1)
- TNF (tumor necrosis factor)
- PADI4 (peptidyl arginine deiminase 4)
- IRF5 (interferon regulatory factor 5)
- NGF (nerve growth factor)
- IL6 (interleukin 6)
- PTPN22 (protein tyrosine phosphatase non-receptor type 22)
- IL4R (interleukin 4 receptor)
- SFTPD (surfactant protein D)
- EGFR (epidermal growth factor receptor)
- IFNG (interferon gamma)
- CYP2C19 (cytochrome P450 family 2 subfamily C member 19)
- NOD1 (nucleotide binding oligomerization domain containing 1)
- HAMP (hepcidin antimicrobial peptide)
- VCAN (versican)
- HLA-DRB1 (major histocompatibility complex, class II, DR beta 1)
- CRYGD (crystallin gamma D)
- TRPV1 (transient receptor potential cation channel subfamily V member 1)
- GAST (gastrin)
- IL1B (interleukin 1 beta)

Gene list: erosive
